EPHA3 (Homo sapiens): relations recorded in curated interaction databases

EPHA3 interacts with ABL1 (BioGRID) [PMID 11494128]; ACBD3 (IntAct/BioGRID) [PMID 35384245]; ADAM10 (IntAct/DIP/HPRD) [PMID 16239146, 19823572]; AHNAK2 (IntAct/BioGRID) [PMID 35384245]; APP (BIND); ARHGAP39 (IntAct/BioGRID) [PMID 35384245]; ATF2 (BIND) [PMID 15546613]; BCKDHA (IntAct/BioGRID) [PMID 35384245]; C11orf52 (BioGRID) [PMID 34079125]; CALM1 (DIP/BioGRID) [PMID 19823572, 35384245]; CALM2 (IntAct/DIP/BioGRID) [PMID 19823572, 35384245]; CALM3 (DIP/BioGRID) [PMID 19823572, 35384245]; CANX (IntAct/BioGRID) [PMID 35384245]; CCDC116 (IntAct/BioGRID) [PMID 35384245]; CDC37 (IntAct/BioGRID) [PMID 35384245]; CDCA3 (IntAct/BioGRID) [PMID 35384245]; CDKN2A (IntAct/BioGRID) [PMID 17955473]; CEACAM21 (IntAct/BioGRID) [PMID 26186194, 28514442]; CEBPA (BIND) [PMID 15588942]; CEBPD (BIND) [PMID 15588942]; CEBPE (BIND) [PMID 15588942]; CHUK (IntAct/BioGRID) [PMID 32707033]; CLTC (BioGRID) [PMID 31577226]; CREBBP (BIND) [PMID 15619633]; CRK (BioGRID/HPRD) [PMID 11870224].
EPHA3 interacts with CTDSP2 (IntAct/BioGRID) [PMID 28065597]; DNMT1 (BIND) [PMID 15688037]; DNMT3A (BIND) [PMID 15688037]; DNMT3B (BIND) [PMID 15688037]; DSG2 (IntAct/BioGRID) [PMID 35384245]; DST (IntAct/BioGRID) [PMID 35384245]; DUSP18 (IntAct/BioGRID) [PMID 28065597]; DUSP21 (IntAct/BioGRID) [PMID 28065597]; E2F1 (BIND) [PMID 10766737, 11799067]; E2F2 (BIND) [PMID 10766737]; E2F3 (BIND) [PMID 10766737]; E2F4 (BIND) [PMID 10766737, 11799067, 15525513, 15782160]; EFNA1 (BioGRID/HPRD) [PMID 8070404, 9195962]; EFNA2 (HPRD) [PMID 9751130]; EFNA3 (BioGRID) [PMID 9195962]; EFNA4 (BioGRID) [PMID 9195962]; EFNA5 (IntAct/DIP/BioGRID/HPRD) [PMID 9195962, 9245480, 9751130, 19823572, 22242939, 33961781 and 1 more]; EFNB1 (BioGRID) [PMID 9195962]; EFNB2 (BioGRID/HPRD) [PMID 8559144, 9195962]; ELP3 (BIND) [PMID 15616580]; EPHA2 (IntAct/BioGRID) [PMID 35384245]; EPHA4 (IntAct/BioGRID) [PMID 35384245]; EPHA5 (IntAct/BioGRID) [PMID 35384245]; EPHA7 (IntAct/BioGRID) [PMID 22036564, 28514442, 33961781, 35384245]; EPHB2 (BioGRID) [PMID 22144690].
EPHA3 interacts with EPHB4 (IntAct/BioGRID) [PMID 35384245]; ERBB2 (BioGRID) [PMID 30898150]; ERBIN (IntAct/BioGRID) [PMID 35384245]; FAM118B (IntAct/BioGRID) [PMID 28514442]; FAM171A1 (IntAct/BioGRID) [PMID 35384245]; FAM171A2 (IntAct/BioGRID) [PMID 35384245]; FBXO7 (BioGRID) [PMID 27503909]; FHAD1 (IntAct/BioGRID) [PMID 35384245]; FLOT2 (IntAct/BioGRID) [PMID 35384245]; FTSJ1 (IntAct/BioGRID) [PMID 35384245]; FYN (BioGRID) [PMID 9632142]; GGA3 (IntAct/BioGRID) [PMID 35384245]; GJA1 (BioGRID) [PMID 34079125]; GNB1 (IntAct/BioGRID) [PMID 35384245]; GOPC (IntAct/BioGRID) [PMID 35384245]; GRB2 (IntAct/BioGRID) [PMID 35384245]; H1-2 (IntAct/BioGRID) [PMID 30021884]; H2BC9 (IntAct/BioGRID) [PMID 30021884]; H3-4 (BIND) [PMID 15619633, 16025112]; H4C1 (BIND) [PMID 15688037]; H4C11 (BIND) [PMID 15688037]; H4C12 (BIND) [PMID 15688037]; H4C13 (BIND) [PMID 15688037]; H4C14 (BIND) [PMID 15688037]; H4C15 (BIND) [PMID 15688037].
EPHA3 interacts with H4C16 (BIND) [PMID 15688037]; H4C2 (BIND) [PMID 15688037]; H4C3 (BIND) [PMID 15688037]; H4C4 (BIND) [PMID 15688037]; H4C5 (BIND) [PMID 15688037]; H4C6 (BIND) [PMID 15688037]; H4C8 (BIND) [PMID 15688037]; H4C9 (BIND) [PMID 15688037]; HDAC1 (BIND) [PMID 15619633, 15688037]; HDAC2 (BIND) [PMID 15619633]; HDAC3 (BIND) [PMID 15619633]; HDAC4 (BIND) [PMID 15619633]; HDAC5 (BIND) [PMID 15619633]; HES1 (BIND) [PMID 15546612]; HGS (IntAct/BioGRID) [PMID 35384245]; HLA-DRA (IntAct/BioGRID) [PMID 26186194, 28514442]; HRAS (IntAct) [PMID 30194290]; HSP90AA1 (BioGRID) [PMID 31577226]; HSPA1A (BioGRID) [PMID 35384245]; HSPA1B (BioGRID) [PMID 35384245]; HSPA7 (BioGRID) [PMID 35384245]; ILKAP (IntAct/BioGRID) [PMID 28065597]; JPH1 (IntAct/BioGRID) [PMID 35384245]; JUN (BIND) [PMID 15546613]; KAT2B (BIND) [PMID 15616580].
EPHA3 interacts with KCNJ2 (IntAct) [PMID 32541000]; KCNK3 (IntAct) [PMID 36012204]; KIDINS220 (IntAct/BioGRID) [PMID 35384245]; KRAS (IntAct/BioGRID) [PMID 30194290]; KRT25 (BIND) [PMID 15546612]; LRRC49 (IntAct/BioGRID) [PMID 35384245]; LRRIQ1 (IntAct/BioGRID) [PMID 28514442, 33961781]; LYN (BioGRID) [PMID 34079125]; MARCHF1 (BioGRID) [PMID 33961781]; MDH1B (IntAct/BioGRID) [PMID 35384245]; MECP2 (BIND) [PMID 14633992]; MKRN2 (BioGRID) [PMID 32460013]; MTMR11 (IntAct/BioGRID) [PMID 28065597]; MYH9 (BioGRID) [PMID 31577226]; NCAM1 (BioGRID) [PMID 29670169]; NFAT5 (IntAct/BioGRID) [PMID 35384245]; NISCH (IntAct/BioGRID) [PMID 35384245]; NRAS (IntAct/BioGRID) [PMID 30194290, 30639242]; PARD3 (IntAct/BioGRID) [PMID 35384245]; PDZD11 (IntAct/BioGRID) [PMID 35384245]; PEAK1 (IntAct/BioGRID) [PMID 35384245]; PIAS2 (BIND) [PMID 15580267]; PIK3R1 (IntAct/BioGRID) [PMID 35384245]; PIK3R2 (IntAct/BioGRID) [PMID 35384245]; PIM1 (HPRD) [PMID 16186805].
EPHA3 interacts with PKHD1 (BioGRID) [PMID 35384245]; POLR2A (BIND) [PMID 15546612]; PRSS1 (IntAct/BioGRID) [PMID 35384245]; PTPN13 (IntAct/BioGRID) [PMID 35384245]; RAB35 (BioGRID) [PMID 34079125]; RAC3 (BioGRID) [PMID 31871319]; RBL2 (BIND) [PMID 15525513]; RBM18 (IntAct/BioGRID) [PMID 21988832]; RBPJ (BIND) [PMID 15546612]; REST (BIND) [PMID 15035981]; RNF5 (BioGRID) [PMID 36656913]; RUFY1 (IntAct/HPRD) [PMID 11877430]; RUFY2 (HPRD) [PMID 11877430]; SLAMF1 (IntAct/BioGRID) [PMID 28514442]; SLC1A5 (IntAct/BioGRID) [PMID 35384245]; SLC6A15 (IntAct/BioGRID) [PMID 35384245]; SMARCA4 (BIND) [PMID 15035981, 15616580]; SMARCA5 (BIND) [PMID 15616580]; SMARCC2 (BIND) [PMID 15035981]; SP1 (BIND) [PMID 15619633]; SP3 (BIND) [PMID 15619633]; SRC (BioGRID) [PMID 9632142]; SRPK1 (IntAct/BioGRID) [PMID 23602568]; STAM2 (IntAct/BioGRID) [PMID 35384245]; STAT3 (HPRD) [PMID 16186805].
EPHA3 interacts with STYX (IntAct/BioGRID) [PMID 28065597]; SUMO1P1 (IntAct/BioGRID) [PMID 35384245]; SUPT16H (BIND) [PMID 15546612]; TENT5D (IntAct/BioGRID) [PMID 35384245]; TMEM231 (IntAct/BioGRID) [PMID 26186194, 28514442]; TP53 (BioGRID/HPRD) [PMID 15355990]; TPTE (IntAct/BioGRID) [PMID 28065597]; TRIM67 (BioGRID) [PMID 36215168]; VANGL1 (IntAct/BioGRID) [PMID 35384245]; VAPA (IntAct/BioGRID) [PMID 35384245]; VAPB (IntAct/BioGRID) [PMID 35384245]; WDR6 (IntAct/BioGRID) [PMID 35384245].